negative regulation of phosphatase activity (GO:0010923)
Homo sapiens, miEAA, GO Annotations indirect mature

microRNAs (34):
hsa-miR-3133, hsa-miR-6077, hsa-miR-598-3p, hsa-miR-16-5p, hsa-miR-1827, hsa-miR-4524b-3p, hsa-miR-144-3p, hsa-miR-665, hsa-miR-3612, hsa-miR-377-5p, hsa-miR-4476, hsa-miR-7-5p, hsa-miR-4695-5p, hsa-miR-9500, hsa-miR-4252, hsa-miR-376a-5p, hsa-miR-6828-5p, hsa-miR-567, hsa-miR-6499-3p, hsa-miR-2467-3p, hsa-miR-4793-3p, hsa-miR-8065, hsa-miR-6516-5p, hsa-miR-455-3p, hsa-miR-650,
hsa-miR-6840-3p, hsa-miR-4781-3p, hsa-miR-6876-5p, hsa-miR-6807-5p, hsa-miR-6079, hsa-miR-6086, hsa-miR-4257, hsa-miR-6511a-5p, hsa-miR-1910-3p
